Organism: Homo sapiens
Source: Enrichr library PFOCR Pathways 2023
Set type: genes read from a pathway figure of a published paper
Resource: https://pfocr.wikipathways.org/

Genes (12):
ATM, CDK4, DDR1, ESR1, MAP3K1, MLH1, NEIL2, NF1, PIK3CA, PMS1, PMS2, TP53

Set: PMC6939855 F1
Study: PMC6939855
